Relations of Homo sapiens DTX1 in MSigDB transcription factor motif sets, through Pathway Commons

DTX1 has its expression controlled by AHR; GTF2A1; GTF2A2; MAZ; MTF1; MYB; PAX4; PAX5; SOX9; SP1; SREBF1; TCF12.